Organism: Danio rerio
Source: FishEnrichr library Phenotype GeneRIF Predicted zscore
Set type: genes predicted for the term from their co-expression with genes already linked to it

Genes (67):
adgra2, agrn, apln, appb, atp6ap2, celf2, col12a1b, col1a2, col4a6, ctnnb1, dag1, dmd, dpysl2b, eaf1, fbn3, fgfr2, fli1, flncb, flot2a, fras1, frem1b, gli1, gli2b, gpr151, heg1,
hmcn2, hsp70.3, hsp90aa1.2, igf2bp1, itga2b, itga8, kat6a, kcnb1, kdm2aa, kif1b, klf2b, klf8, lamb1a, lgr4, lrp5, macf1a, mmp11a, mmp15b, msi2b, myh10, nlk2, nrarpb, nsfa, ntn2, opa1,
pax3b, prkn, ptch2, robo3, sfrp2, sox9a, spon1b, spred2b, spry1, tcf3a, tgfb1a, vclb, wnt3a, wnt5b, wwtr1, zic2b, zic3

Set: perichondral ossification
